GO term: atrioventricular node development
Species: Bos taurus
Database: Gene Ontology annotations
Description: The process whose specific outcome is the progression of the atrioventricular (AV) node over time, from its formation to the mature structure. The AV node is part of the cardiac conduction system that controls the timing of ventricle contraction by receiving electrical signals from the sinoatrial (SA) node and relaying them to the His-Purkinje system.
Identifier: GO:0003162
Synonyms: AV node development
Parent terms: is a cardiac muscle tissue development; part of cardiac conduction system development
Child terms with annotated genes: atrioventricular node cell differentiation (1)
Aspect: biological process
Evidence codes: IEA electronic annotation

Genes annotated directly (1):
- NOTCH1 (notch receptor 1): involved in, IEA

Further genes annotated to more specific terms (1):
MAML1
